exudative vitreoretinopathy 6
Homo sapiens, Rat Genome Database disease ontology annotations

An exudative vitreoretinopathy that has material basis in heterozygous mutation in the ZNF408 gene on chromosome 11p11.2.

Identifier: DOID:0111410
Synonyms: EVR6
Parent terms: is a exudative vitreoretinopathy; is a autosomal dominant disease
Evidence codes: IAGP association of genotype and phenotype

Genes annotated directly (1):
- ZNF408 (zinc finger protein 408): IAGP from OMIM; IAGP from ClinVar PMID:25741868; IAGP from ClinVar PMID:28492532
